DIPK2B (Homo sapiens): relations recorded in curated interaction databases

DIPK2B interacts with RNF123 (BioGRID) [PMID 29676528].